Structure: hip mesenchyme
Species: Mus musculus
Database: Alliance of Genome Resources curated wild-type expression
Identifier: EMAPA:17492
Parent terms: is a hindlimb mesenchyme; part of hip
Child terms with annotated genes: hip joint primordium (6); hip rest of mesenchyme (1)
Aspect: anatomical structure

Genes expressed here (17):
- Atp6v1b1 (ATPase, H+ transporting, lysosomal V1 subunit B1): (TS23, RNA in situ) PMID:21267068
- Col2a1 (collagen, type II, alpha 1): (TS20, RNA in situ) PMID:7607069
- Col9a2 (collagen, type IX, alpha 2): (TS23, RNA in situ) PMID:21267068
- Egfr (epidermal growth factor receptor): (TS23, RNA in situ) PMID:21267068
- Eif2s3x (eukaryotic translation initiation factor 2, subunit 3, structural gene X-linked): (TS23, RNA in situ) PMID:21267068
- Gdf5 (growth differentiation factor 5): (TS20, RNA in situ) PMID:14613311
- Hoxa10 (homeobox A10): (TS23, RNA in situ) PMID:21267068
- Mstn (myostatin): (TS22, RNA in situ) PMID:9139826
- Ncmap (noncompact myelin associated protein): (TS23, RNA in situ) PMID:21267068
- Nes (nestin): (TS23, RNA in situ) PMID:21267068
- Pamr1 (peptidase domain containing associated with muscle regeneration 1): (TS23, RNA in situ) PMID:21267068
- Pax1 (paired box 1): (TS20, RNA in situ) PMID:7607069
- Pdgfc (platelet-derived growth factor, C polypeptide): (TS23, RNA in situ) PMID:21267068
- Ptprv (protein tyrosine phosphatase receptor type V): (TS23, RNA in situ) PMID:21267068
- Sall1 (spalt like transcription factor 1): (TS23, RNA in situ) PMID:21267068
- Shox2 (SHOX homeobox 2): (TS23, RNA in situ) PMID:9466998
- Smoc1 (SPARC related modular calcium binding 1): (TS23, RNA in situ) PMID:21267068

Further genes annotated to more specific terms (7):
- Gli1 (GLI-Kruppel family member GLI1)
- Pax3 (paired box 3)
- Itgb1bp2 (integrin beta 1 binding protein 2)
- Gsc (goosecoid homeobox)
- Gli2 (GLI-Kruppel family member GLI2)
- Osmr (oncostatin M receptor)
- Trps1 (transcriptional repressor GATA binding 1)
